# hemoglobin D disease

Organism: Homo sapiens
Source: GenCC gene-disease validity submissions

Genes (1):
- HBB (hemoglobin subunit beta): supportive (autosomal recessive, Orphanet) PMID:11757720 PMID:25332633

Identifier: MONDO:0019537
